# necatoriasis

Organism: Homo sapiens
Source: Harmonizome dataset DISEASES Text-mining Gene-Disease Association Evidence Scores
Set type: disease
Association: gene-disease associations from automated text-mining of biomedical literature
Measurement: association by text-mining

A parasitic helminthiasis infectious disease that involves infection of the small intestine of humans, dogs and cats by the nematode Necator americanus causing abdominal pain, diarrhea, cramps, weight loss and anemia. Cutaneous larvae migrans in humans is characterized by skin ruptures and severe itching. (Human Disease Ontology, DOID_2790)

Genes (7):
- EPGN (epithelial mitogen)
- IL5 (interleukin 5)
- CCL22 (C-C motif chemokine ligand 22)
- CALR (calreticulin)
- CCL4 (C-C motif chemokine ligand 4)
- CCL17 (C-C motif chemokine ligand 17)
- CCL3 (C-C motif chemokine ligand 3)
